Organism: Homo sapiens
Source: Harmonizome dataset HMDB Metabolites of Enzymes
Set type: metabolite
Association: protein-metabolite associations by manual literature curation
Measurement: association by literature curation

Genes (34):
CES1 LIPF MTTP LIPA CD36 LPL MOGAT2 LIPE APOA5 CPT1B MGLL MOGAT1 PNLIPRP1 MOGAT3 PNPLA3 APOC3 LIPG APOA4 PLB1 LIPC CPT1A SLC27A1 CPT2 DGAT1 DGAT2
APOA1 APOE CETP PNLIPRP2 PNPLA4 P4HB CEL APOB PNLIP

Set: TG(22:6(4Z,7Z,10Z,13Z,16Z,19Z)/22:6(4Z,7Z,10Z,13Z,16Z,19Z)/o-18:0)
Link: http://www.hmdb.ca/metabolites/HMDB55950
